Mixed Bipolar I Disorder
Homo sapiens, Harmonizome dataset DisGeNET Gene-Disease Associations

Link: https://www.disgenet.org/browser/0/1/0/C0236780
Set type: disease
Association: gene-disease associations curated from genetic association studies
Measurement: genetic association by data aggregation from genome-wide association and other genetic association studies

Genes (7):
ACE ATP1A3 CAMK2A CLOCK HTR2A POLG S100B
